Organism: Homo sapiens
Source: Enrichr library Rare Diseases AutoRIF ARCHS4 Predictions
Set type: genes associated with a disease
Resource: https://amp.pharm.mssm.edu/geneshot/

Genes (200):
CFB MOGS PLG PON1 ACOX2 CAPZB CYP2E1 C4A GRN RNH1 SLC25A10 SQOR STK40 HEXB SPSB1 SDF4 SLC22A7 RAB1B PCYT2 C1QC UPF1 CYFIP1 CPB2 ANXA11 ESRRA
UNC93B1 ASGR2 NUCB1 C8A CEBPB PLAUR ACO1 KIAA2013 RAB20 CTSD AADAC FCGRT C4BPA AGPAT2 TSPAN4 ACSM5 CD81 CTSA GPX4 MGAT4B F2 BCL3 APOC1 NAGLU CYP2C18
ABCD1 ISOC2 CERS2 GRINA SRXN1 SEC61A1 CYP4A11 CAPNS1 ANGPTL3 PLCB3 AKT1S1 FURIN CREG1 AMBP SLC39A14 ADRM1 SERPINA4 HSD17B6 GSTO1 PC TNIP1 KLF16 ORM2 CYP4F2 TMEM63B
FTL PNPLA6 STEAP3 RAB7B ADH1A ZDHHC5 PSAP APOA5 AGXT ALDH4A1 SPHK1 ITIH4 ICAM1 ASL ACY1 SEC16B NECTIN2 TJP2 FLII TNFRSF1A FLVCR2 SPR MBL2 ITGB5 CYP27A1
CTSZ ABCG8 HPD SLC15A3 PAH SIRPA C8B ACSL1 TICAM1 NINJ1 P4HB OSGIN1 IL13RA1 IRAK1 HGD CLUH RAB5C APH1A EPHX1 MTARC2 SERPINC1 TST TRIP10 OTC AFM
HP VAC14 SEPHS2 GJB1 HAO1 RAB35 MAN2B1 NR1H4 SLC27A4 OGFR SDS PXDC1 GPX1 SLC2A2 POR PCK2 RXRA ADI1 TMBIM1 TFE3 SRC VTN UGT2B7 CYP2C8 GLYCTK
TMEM127 MTND4P20 ISY1-RAB43 MGAT1 GYS2 C6 NR1H3 PPIF KHK APOC4-APOC2 PRODH2 CYP2C9 BCAP31 LAMP1 UGT1A4 ITIH1 SELENOP TOM1 CHMP4B ACP2 KNG1 SQSTM1 CTSB CLPTM1 SURF4
PLEKHM2 SLC39A7 MAPKAPK2 CD68 PEPD NR1I2 INF2 TPD52L2 EHD1 WDR1 SLC4A2 LASP1 NELFB ANO6 GAA SHMT1 MAT1A SLC22A1 SZRD1 PCK1 PROC HS1BP3 RER1 SLCO1B1 DPYS

Gene list: Hypoxanthine guanine phosphoribosyltransferase deficiency
